Organism: Homo sapiens
Source: DSigDB
Evidence: PubChem bioassay activity

Targets (14):
- EHMT2 (euchromatic histone lysine methyltransferase 2): Potency 0.3548 uM
- POLB (DNA polymerase beta): Potency 19.9526 uM
- CBFB (core-binding factor subunit beta)
- DRD1 (dopamine receptor D1)
- RUNX1 (RUNX family transcription factor 1)
- PTGER2 (prostaglandin E receptor 2)
- SENP8 (SUMO peptidase family member, NEDD8 specific)
- MAPT (microtubule associated protein tau): Potency 25.1189 uM
- GSTO1 (glutathione S-transferase omega 1)
- PRMT1 (protein arginine methyltransferase 1)
- BAZ2B (bromodomain adjacent to zinc finger domain 2B): Potency 56.2341 uM
- MCL1 (MCL1 apoptosis regulator, BCL2 family member): IC50 4.14765 uM
- TDP1 (tyrosyl-DNA phosphodiesterase 1): Potency 4.6109 uM; Potency 16.3601 uM
- POLH (DNA polymerase eta): Potency 10.0 uM

Compound: Altenusin
